Organism: Homo sapiens
Source: Alliance of Genome Resources disease annotations
Evidence codes: IAGP association of genotype and phenotype; IEA electronic annotation

Associated genes (1):
- STING1 (stimulator of interferon response cGAMP interactor 1): implicated via orthology, IEA based on Sting1 (Mmu) | implicated, IAGP

Disease: STING-associated vasculopathy with onset in infancy
An autoimmune disease of the cardiovascular system characterized by onset in infancy of autoinflammatory vasculopathy causing severe skin lesions, particularly affecting the face, ears, nose, and digits, and resulting in ulceration, eschar formation, necrosis, and, in some cases, amputation that has material basis in heterozygous gain of function mutation in the TMEM173 gene on chromosome 5q31.
Identifier: DOID:0111457
Synonyms: SAVI; STING-associated vasculopathy, infantile-onset
Parent terms: is a autosomal dominant disease; is a autoimmune disease of cardiovascular system; is a vascular disease; is a Hereditary Autoinflammatory Diseases
